TESK1 (Homo sapiens): relations recorded in curated interaction databases

TESK1 interacts with ABCB4 (IntAct/BioGRID) [PMID 21988832]; ACACB (IntAct/BioGRID) [PMID 32707033]; ACP1 (IntAct/BioGRID) [PMID 32707033]; ARAF (IntAct/BioGRID) [PMID 21988832]; ATG9A (BioGRID) [PMID 34369648]; BIRC3 (BioGRID) [PMID 30948266]; CFL1 (HPRD) [PMID 9655398]; COG3 (IntAct/BioGRID) [PMID 32707033]; COG5 (HPRD) [PMID 12027893]; GLUD1 (IntAct/BioGRID) [PMID 32707033]; GRAMD1A (IntAct/BioGRID) [PMID 32707033]; GRK7 (IntAct/BioGRID) [PMID 32707033]; HSP90AA1 (BioGRID) [PMID 22939624]; HSP90AB1 (IntAct) [PMID 22939624]; LSM14A (IntAct/BioGRID) [PMID 32707033]; MYCBP2 (IntAct/BioGRID) [PMID 32707033]; PFKL (IntAct/BioGRID) [PMID 21988832]; PKN3 (IntAct/BioGRID) [PMID 32707033]; RABEPK (IntAct/BioGRID) [PMID 32707033, 33961781]; RCN2 (IntAct/BioGRID) [PMID 32707033]; SFN (IntAct) [PMID 36931259]; SPRED1 (BioGRID) [PMID 17974561]; SPRED2 (BioGRID) [PMID 17974561]; SPRY1 (BioGRID) [PMID 17974561]; SPRY2 (BioGRID) [PMID 17974561].
TESK1 interacts with SPRY3 (BioGRID) [PMID 17974561]; SPRY4 (BIND/IntAct/BioGRID) [PMID 12027893, 17974561]; TESK2 (IntAct/BioGRID) [PMID 32707033]; TOP3B (BioGRID) [PMID 35748872]; UTP3 (IntAct/BioGRID) [PMID 32707033]; YWHAB (IntAct/BioGRID/HPRD) [PMID 11555644]; YWHAE (IntAct) [PMID 36931259]; YWHAG (IntAct/BioGRID) [PMID 32707033]; YWHAH (IntAct/BioGRID) [PMID 32707033]; YY1 (IntAct/BioGRID) [PMID 21988832].